GO term: negative regulation of nuclear receptor-mediated glucocorticoid signaling pathway
Species: Danio rerio
Database: Gene Ontology annotations
Description: Any process that stops, prevents or reduces the frequency, rate or extent of nuclear receptor-mediated glucocorticoid signaling pathway.
Identifier: GO:2000323
Synonyms: negative regulation of glucocorticoid receptor signaling pathway; negative regulation of glucocorticoid receptor signalling pathway
Parent terms: is a negative regulation of intracellular steroid hormone receptor signaling pathway; is a regulation of nuclear receptor-mediated glucocorticoid signaling pathway
Regulates: negatively regulates nuclear receptor-mediated glucocorticoid signaling pathway
Aspect: biological process
Evidence codes: IMP mutant phenotype

Genes annotated directly (1):
- arnt (aryl hydrocarbon receptor nuclear translocator): acts upstream of or within, IMP PMID:32379754
